Organism: Rattus norvegicus
Source: Alliance of Genome Resources disease annotations
Evidence codes: IEA electronic annotation

Associated genes (3):
- Pld1 (phospholipase D1): implicated via orthology, IEA based on PLD1 (Hsa), SPO14 (Sce)
- Mthfd1 (methylenetetrahydrofolate dehydrogenase, cyclohydrolase and formyltetrahydrofolate synthetase 1): implicated via orthology, IEA based on MTHFD1 (Hsa)
- Pld2 (phospholipase D2): implicated via orthology, IEA based on SPO14 (Sce)

Disease: developmental cardiac valvular defect
A physical disorder that has material basis in homozygous or compound heterozygous mutation in the PLD1 gene on chromosome 3q26.
Identifier: DOID:0080633
Synonyms: cardiac valvular dysplasia 1; CVDP1; PLD1-related condition; PLD1-RELATED DISORDERS
Parent terms: is a Cardiac Valvular Dysplasia
